Kinase: PKN3 (protein kinase N3)
Species: Homo sapiens
Database: KEA3, GTEx.coexp library
Content: genes co-expressed with the kinase across GTEx samples

Co-expressed genes (300):
A4GALT ABCA6 ABCA9 ABCD4 ABLIM3 ACKR1 ACVRL1 ADAM15 ADAMTS15 ADAMTS9 ADCY3 ADCY4 ADCY6 ADGRF5 ADGRL4 ADH1B ADM5 ADPRH AFAP1L1 AIFM2 ANGPTL2 ANKRD29 ANO2 APOL3 APOLD1
AQP1 AQP7 ARAP3 ARHGAP29 ARHGAP31 ARHGEF15 AVPR2 BCL6B BMP6 BTNL9 C14orf180 C1QTNF5 CALCRL CALHM2 CASKIN2 CAV2 CAVIN2 CBFA2T3 CBLB CCDC50 CCM2L CD300LG CD34 CD36 CD59
CD93 CDC37 CDH24 CDH5 CFD CFLAR CIDEC CLDN5 CLEC14A CLEC1A CLEC3B CLIC2 CMAHP COL4A1 COX4I2 CPNE8 CYGB CYYR1 DELE1 DIPK2B DLC1 DLL4 DOCK6 DOCK9 DUSP6
EBF1 EBF2 EBF3 ECSCR EFNB1 EFNB2 EGFL7 EHD2 EHD4 ELK3 EMCN EML3 ENG EPB41L4A EPHB4 ERG ESAM ETS1 EVA1C F8 FABP4 FAM110D FAM124B FAM162B FAM241A
FAM89A FGD5 FLI1 FLT1 FLT4 FZD4 GABRE GARRE1 GGT5 GIMAP1 GIMAP4 GIMAP5 GIMAP6 GIMAP7 GIMAP8 GJA4 GNG11 GPAT2 GPC3 GPR146 GPR4 GRK5 GSN HDAC7 HEBP2
HIC1 HID1-AS1 HSPA12B HTRA3 HYAL2 ICAM2 IFI27 IL15RA IL3RA INHBB KANK3 KCNJ8 KCTD12 KDR KIF26A KLF7 LCN10 LCN6 LDB2 LHFPL6 LHX6 LIFR LINC01140 LINC01537 LINC01915
LINC01929 LINC02185 LINC02237 LIPE LIPE-AS1 LPL LRCH1 LRRC32 LRRC8C MAP3K11 MAP3K6 MDFIC MEOX1 MFAP3 MGAT1 MGLL MIER2 MMRN2 MOCS1 MPP3 MYCT1 MYO1C NEDD9 NES NEURL1B
NFIB NHERF2 NOD1 NOS3 NOSTRIN NOTCH4 NR1H3 NRP1 NUP85 PALM2AKAP2 PALMD PCAT19 PCDH1 PCDH12 PDGFB PDLIM1 PEAR1 PIEZO1 PIK3R3 PKD1L1 PLAC9 PLEKHG1 PLEKHG2 PLIN1 PLXND1
PML PNPLA2 PODXL PPARG PRKCH PRXL2C PTPN12 PTPRB PTPRM PZP2P RAI2 RAMP2 RAMP2-AS1 RAMP3 RAPGEF3 RASIP1 RASSF1 RBMS2 RBP7 REM1 RFTN1 RHOJ RIPOR1 RIPOR3 RNF125
ROBO4 S1PR1 SCARF1 SELP SEMA3G SH2B3 SH2D3C SHANK3 SHE SHROOM4 SLC5A4 SLC66A1LP SLCO4A1 SLFN11 SNRK SOX13 SOX17 SOX18 SPAAR SPRY1 SPRY2 SRPX SRPX2 STARD8 STAT5A
STEAP4 STING1 STOM SWAP70 TAL1 TAMALIN TBCD TCF15 TCF4 TEK TGFBR2 THSD1 TIE1 TIMP3 TIMP4 TINAGL1 TLL1 TLNRD1 TM4SF1 TM4SF18 TMEM109 TMEM204 TMEM255B TMEM273 TMEM44
TMEM88 TNFAIP1 TNFRSF4 TNS2 TNXB TP53I11 TRARG1 TRHDE-AS1 TSPAN14 TSPAN4 TSPAN9 USHBP1 UVRAG VAMP5 VEGFC VWF WNT11 XAF1 ZBTB46 ZNF22 ZNF347 ZNF354B ZNF366 ZNF548 ZNF792
